MiRTarBase microRNA Targets
Organism: Homo sapiens
Source: Harmonizome
Target genes of microRNAs from published experiments

## hsa-miR-510-5p
Genes: HTR3E, SPDEF

## hsa-miR-486-5p
Genes: CD40, TMED1

## hsa-miR-365a-5p
Genes: ENTPD6, H2AC8

## hsa-miR-22-5p
Genes: BCLAF1, CFAP263, HNRNPA1, MIEF1, RAN, RPL10

## hsa-miR-1247-5p
Genes: ALDH16A1, RPL35A

## hsa-miR-886-3p
Genes: CXCL12, MCL1

## hsa-miR-188-3p
Genes: ATG16L1

## hsa-miR-1225-3p
Genes: AGAP1, ANGEL1, ARHGEF12, PARP1, PRDX1

## hsa-miR-338-5p
Genes: LRP1

## hsa-miR-1224-5p
Genes: ABI2, NUP62, TRAPPC1, WASF2

## hsa-miR-19a-5p
Genes: CFAP43

## hsa-miR-545-3p
Genes: DIP2C, LRP1, SNAI2

## hsa-miR-196b-3p
Genes: RPS3

## hsa-miR-542-5p
Genes: EGFR, FAT2, U2AF2, WDR62, ZNF703

## hsa-miR-24-1-5p
Genes: SLITRK1

## hsa-miR-520g-3p
Genes: VEGFA

## hsa-miR-501-3p
Genes: DENND4B, FAM219B, FDXR, MCM2, MCM4, UBE2H

## hsa-miR-296-5p
Genes: BBC3, HGS, IKBKE, SCRIB, WNK4

## hsa-miR-16-1-3p
Genes: CCND1, ZYX

## hsa-miR-550a-3p
Genes: DNAJA3, TXLNG

## hsa-miR-3691-5p
Genes: CSPG5

## hsa-miR-1287-5p
Genes: UBB, UFSP2

## hsa-miR-887-3p
Genes: MTHFD1L

## hsa-miR-548q
Genes: SCARF1

## hsa-miR-3679-3p
Genes: ANKRD40, CD2BP2, MCL1

## hsa-miR-551b-3p
Genes: KIAA1671, MAP4, MCMBP

## hsa-miR-3619-5p
Genes: GANAB, MFN2, PRDX4

## hsa-miR-628-3p
Genes: AGO1, CDC14A, LRP6, TGFBRAP1

## hsa-miR-339-3p
Genes: ATP5F1B, RPL10A

## hsa-miR-134-5p
Genes: ABCC1, FOXM1, VEGFA

